Organism: Mus musculus
Source: CellMarker 2.0
Tissue: Lung
Condition: Renal adenocarcinoma

Marker genes (4):
- Ccl17 (C-C motif chemokine ligand 17): experiment (PMID 34133923)
- Fscn1 (fascin actin-bundling protein 1): experiment (PMID 34133923)
- Ccr7 (C-C motif chemokine receptor 7): experiment (PMID 34133923)
- Cst3 (cystatin C): experiment (PMID 34133923)

Cell type: Dendritic cell, Lung, Renal adenocarcinoma
Cell Ontology: CL:0000451
Papers: Tumor vessel co-option probed by single-cell analysis. Cell reports 2021 (PMID 34133923)
